Organism: Homo sapiens
Source: Harmonizome dataset GO Biological Process Annotations 2025
Set type: biological process
Association: gene-biological process associations from curated gene annotations
Measurement: association by literature curation

Genes (11):
BATF, IL6, IL6R, IL6ST, IRF4, JAK1, LY9, RORC, SLAMF6, SOCS3, STAT3

Gene set: T-helper 17 cell differentiation
The process in which a relatively unspecialized T cell acquires the specialized features of a T-helper 17 (Th17) cell. A Th17 cell is a CD4-positive, alpha-beta T cell with the phenotype RORgamma-t-positive that produces IL-17. (Gene Ontology, GO_0072539)
Link: http://amigo.geneontology.org/amigo/term/GO:0072539
